# abnormal brain meninges morphology

Organism: Mus musculus
Source: Mouse Genome Informatics, Mammalian Phenotype annotations of single-gene genotypes

any structural anomaly in any of the membranes covering the brain, including the dura mater (external), arachnoid (middle), and pia mater (internal)

Genes whose perturbation gives this phenotype (5):
- Arhgap31 (Rho GTPase activating protein 31): Arhgap31<tm1.2Itl>/Arhgap31<tm1.2Itl> PMID:27270835; Arhgap31<tm1.1Itl>/Arhgap31<tm1.2Itl> PMID:27270835
- Fli1 (Fli1 proto-oncogene, ETS transcription factor): Fli1<tm1Adh>/Fli1<tm1Adh> PMID:10981960
- Foxc1 (forkhead box C1): Foxc1<tm1Blh>/Foxc1<tm1Blh> PMID:19879845; Foxc1<hith>/Foxc1<hith> PMID:19879845; Foxc1<hith>/Foxc1<tm1Blh> PMID:19879845
- Hydin (HYDIN, axonemal central pair apparatus protein): Hydin<hy3>/Hydin<hy3>
- Prf1 (perforin 1 (pore forming protein)): Prf1<tm1Sdz>/Prf1<tm1Sdz> PMID:15069016

Further genes annotated to more specific terms (5):
Pomgnt1, Hic1, Glrb, Fkrp, Col4a1

Identifier: MP:0009022
Parent terms: is a abnormal meninges morphology
Child terms with annotated genes: abnormal brain dura mater morphology (2); abnormal brain pia mater morphology (3)
